SM3L.aaa
Caenorhabditis elegans, Alliance of Genome Resources curated wild-type expression

post-embryonic cell of pedigree SM3L.aaa

Identifier: WBbt:0007338
Parent terms: is a post-embryonic cell

Genes expressed here (1):
- dig-1 (Mesocentin): (Nematoda Life Stage, in situ reporter) PMID:16887823
